# succinyl-CoA:3-oxo-acid CoA-transferase activity

Organism: Xenopus tropicalis
Source: Gene Ontology annotations
Aspect: molecular function
Evidence codes: IBA biological aspect of ancestor; IEA electronic annotation

Catalysis of the reaction: succinyl-CoA + a 3-oxo acid = succinate + a 3-oxo-acyl-CoA.

Genes annotated directly (1):
- oxct1 (3-oxoacid CoA-transferase 1): enables, IEA; IBA

Identifier: GO:0008260
Synonyms: 3-oxoacid CoA-transferase activity; Succinyl-CoA:3-ketoacid-CoA transferase
Parent terms: is a CoA-transferase activity
